# Eptifibatide Action Pathway

Organism: Mus musculus
Source: PathWhiz, Enrichment Map gene sets
Note: members projected from human orthologs

Genes (2):
Itga2b, Itgb3

Identifier: PW000292
